Organism: Homo sapiens
Source: GTRD 20.06 (part 4 of 5)
Method: at least one ChIP-seq meta-cluster of the factor in the promoter, -1000 to +100 bp from the transcription start site

Bound genes, continued:
NAV2, PPP1R3B, PDK4, PARP2, NF1, ZNF226, ASH2L, PRR16, AFAP1, WEE2-AS1, FALEC, DUSP1, ALS2, SLCO4A1, MIR5696, AC244453.2, MPND, RAD54L, ENSG00000170919, ZBTB21, MALAT1, MIR6790, SLC35E1, NR2F1-AS1, HHATL,
NNT, ENSG00000270344, FBXO22, KCTD20, ARL14EP, DMTF1-AS1, RIBC1, FAM86B1, LEPR, ATP10A, RABGAP1, PRIM1, ADRA2B, GSPT1, PLPP7, MRPS28, CEP95, BCAT1, ZNF14, LOC101928188, WAC, AL731577.2, RIOK1, ADISSP, MIR124-2HG,
HECTD1, ENSG00000269473, MALSU1, TNPO3, IPO4, GREB1L, NAV1, MGAT1, AL160313.1, UFSP1, UBE2L3, C5orf47, TCAF1, NOL7, GPATCH11, AUTS2, PSME2, ENSG00000256742, CEP290, KIAA0513, SETD9, HSPA6, ANKEF1, ENSG00000270299, UBE2D3,
FSTL5, AL512380.2, GNPDA2, AC022098.4, ZC2HC1C, VDAC3, NDOR1, CPVL, MFSD2A, GLE1, VPREB3, TSC2, STXBP4, VCPIP1, DNAH7, DBT, CD9, NPHS1, POLR2B, SS18, TLCD1, SH3BGR, SEC62, SGSM1, COL4A3,
DUSP23, ENSG00000260281, FHL1P1, AL136131.3, NUDT7, ZWINT, MCRS1, H2AC8, SVIL-AS1, RNF32-DT, ENSG00000226954, PRDX4, CFAP73, AC025283.2, SNORD104, GSK3B-DT, CCT7, PRMT1, GRAMD2B, EHMT2, CLTA, FBXO3, ENSG00000278144, POP5, ZNF691-DT,
PIAS2, DUSP28, ENSG00000268061, WDR86-AS1, ZNF746, ST6GALNAC3, SRSF8, GALNT7-DT, SEC61G, ZNF610, BICD2, DHX15, MBTD1, MAGEH1, PIGBOS1, ZNF766, METTL15, VSTM4, ANKRD10, LINC03062, EVI5L, PCDH10, TNFRSF19, ACAT2, BTAF1,
THSD1, GTF3C3, SLC25A35, CLEC18B, ELMO1, CCDC40, ARL6IP6, GTF2H1, TTC7A, FYTTD1, RASSF10, MRPL16, ZFHX4, GPATCH2L, AP001178.1, KDM6B, EIF2B4, VLDLR-AS1, OPN3, ENSG00000167807, NARF, ENSG00000256407, MFSD8, MIR4434, PITHD1,
LARS1, ENSG00000279605, GYS1, SUN1, LOC124902453, ATP1B1, USP21, PTTG1IP, RN7SL1, ZC3H13, FAM114A1, EDDM13, KAT2B, ZNF740, USB1, MPHOSPH9, SAFB2, LINC01128, EDC3, KCTD10, MYOM1, NUBP2, DTWD2, SH3BP5L, STN1,
SUOX, MYOF, PHOSPHO2, AC093904.1, PBX2, NCOA1, SP2, SMG9, MELK, VSIG10, DET1, SF3B1, LINC01569, TXLNA, TMEM232, TCAM1P, HMGB3P22, ARHGAP1, TMEM130, ZNRD2, POLR1C, IREB2, CDC123, AC105137.2, AC010913.1,
PANK1-AS1, ZNF689, JMJD1C, COMMD10, SERPINF1, NEURL1, SLC44A3-AS1, PXMP4, FDXACB1, TYRO3, HSPA8, SUGT1P4-STRA6LP, ARHGEF40, AKAP19, MTDH, SUMO3, LRIG2, RAP2C, POGK, ENSG00000236255, LAMP1, APC2, ROBO1, EXOSC5, RIIAD1,
USP2, ACSL1, GNAL, CD72, ZBED5, RNF113A, DAGLB, SLC6A1, BIRC3, H2BC5, AP000911.1, AC026495.1, ENSG00000225806, SNHG8, SHQ1, MITD1, SNHG29, DGKA, HSD17B8, AREL1, UBE3B, SPAG4, THEM6, ENSG00000223804, BLTP3A,
ATP6V0E2, KCNN2, ENSG00000244036, TBC1D2B, LOC124904634, GABRB1, MAT2B, FSCN1, SEZ6, DLGAP4, AZIN1, AKT2, GPSM2, AC078909.1, ENSG00000227644, ANKS3, MYO10, FGFR1OP2, FPGT, SMPD4BP, ENSG00000259053, ZNF337, MSANTD2, NLGN1, DERL1,
DMRTA1, ZNF703, SEMA3D, LINC00940, VDAC1, FAM86DP, CCZ1, UCKL1, NTRK3, INHBA, ACTR3B, IBA57-DT, ATP13A4, CCM2, NCK2, ADAMTS6, LMNTD2, PDS5A, ZNF850-DT, FAM171A1, SMIM10L2A, RUBCN, PER3, SNRPD3, KPNA5,
AC100793.2, MIR338, UBE2W, CLEC16A, CDKL5, PCBP2, TMEM132B, PSMB7, NSFL1C, HELB, ITGB3BP, SSBP4, C17orf58, RORC, ENSG00000268163, RSPH1-DT, ENSG00000280987, SUSD6, LOC105377730, ICMT-DT, ARL6, LMCD1, XAB2, EMBP1, ALG6,
RPP21, TUBA1C, ZNF155, IVNS1ABP, BST1, STARD7, ARHGEF7, HTR7P1, TTYH1, ELAVL2, CCDC191, SMARCAD1-DT, PRICKLE1, AC010761.6, CDAN1, RPS6KL1, CD63-AS1, PMS1, RNU6-2, CARS2, SNX25, ENSG00000260874, CSRNP1, PTTG1, AL512625.2,
ZNF346, H2AX, ENSG00000248821, XKR9, RNASEK, THYN1, TANGO2, LRBA, LOC124903031, ENSG00000255330, PARP11, PEX16, PPIA, IL12A, PIM3, ENSG00000230955, ZDHHC1, ENSG00000185168, CD59, CCDC106, BICRA-AS2, RPF2, HECTD2, ZFPM1, NIPSNAP3A,
CTSV, ARC, ENSG00000225727, SURF2, SDAD1, AGO1, TEX264, ENSG00000196096, YEATS2, ITSN1, ARL2BP, CDKN1C, ADD3-AS1, PCCB, ENSG00000258017, MDGA1, ENSG00000269755, CD63, LGI3, AL138966.2, THAP8, ANKRD42, COX6A1, TRNT1, KBTBD6-DT,
PHC1, PROSER1, IKZF2, AC005920.1, NCKAP5L, CCDC25, ENSG00000248334, MAGED2, NUTM1, ALKAL2, C8orf44, AL137027.1, TMEM138, AL139412.1, PPP1R42, TRIAP1, ST13, GPX1, ENSG00000272086, CCT3, SDK2, INTS6-AS1, PRPF39-DT, AL080276.2, AGO3,
TRIP13, C16orf95-DT, THAP3, NUP153, WDR26, MRPS25, NSRP1, AC123912.1, CUL4B, MAPKAP1, ASXL2, ADAMTS14, CHERP, POTEH, ZNF317, NEK7, AL596094.1, NAGK, CELF5, SETD1B, LNCATV, OCM, IPO11, OIP5-AS1, LMAN2,
ATL1, AC044849.1, VLDLR, RNA5SP304, LINC01607, GYG1, ZNF701, ZNF527, TMEM14A, MIR4519, GPRC5D-AS1, FAM193A, SEC11A, ABHD10, OLA1, SIRT4, ATOSB, NABP1, LIN52, PCDH9, DPP9, IFT57, TWF1, KLF6, PSORS1C1,
CHEK1, TXNL4B, IL17RB, CDK5RAP3, PNN, REEP1, AC092468.1, PNPLA3, BBS5, TPM3, ENSG00000224505, LINC02470, UBR4, PSMA3-AS1, EXTL2, SENP7, FAM24B, PRDM15, NUCB1, JMY, STUB1, TRIM45, AMN1, SLC2A9, C1orf53,
ENSG00000267002, ENSG00000267676, ERCC1, NUP205, AC090826.2, CD2BP2, SPECC1-DT, VPS35, CYCS, ENSG00000268400, RTL8C, ENSG00000255835, USP44, FAM151B, ABCB6, C11orf71, SLC35C1, GFER, ATG3, FIBP, CCDC136, LINC00628, GLIPR1L2, AC087164.1, RPS6,
GINS4, GNAI1, DHX37, GPR137, DNAI4, HIF3A, FAM86FP, KNSTRN, LOC101929494, THRAP3, FAM234A, PAICS, TRIP11, ERLIN1, RBM38, ADGRE5, PIAS1, HMGN4, UBE3C, AL009181.1, EIF2AK3, OGFOD3, ZFYVE21, RNU4-2, PIGL,
LCAT, FOXJ3, AC010271.2, NDST3, ENSG00000249572, KIAA1143, CEP170B, APOL3, NR3C2, DPY19L2P2, IKBKB-DT, CDC42EP2, MIRLET7I, BET1L, SUPT6H, EFCAB14, MED10, MYO15B, RPF1, RCAN1, RBBP5, PRCP, LTBP2, IDS, PPP1CC,
CDK11A, RNF6, CCAR2, PHACTR4, ZNF621, RPUSD1, A2M-AS1, PPP3CB-AS1, PMP22, PHLDB1, P4HB, KANTR, THBS4-AS1, CTBP1, DYRK4, HYAL2, NUDT15, TTC4, MIA2, PHC3, HSPA2, TRAF6, PDE6D, APLF, SPIN1,
TRIM16L, WASHC4, NRBF2, PSMD6, IQCH, UNC119B, PDE4B, PTK2, LOC124902108, ID3, XRCC2, MT-TT, LAMA2, VPS54, ENSG00000262001, SELENOO, AL162171.1, KIF20A, MANF, NFIA, KIAA1958, AL135905.1, LINC00473, PDIK1L, ACOX3,
CPE, ANKLE2, EML4, SSR3, ENSG00000275674, GRSF1, PPP1R12C, FARP2, PTBP1, RFXANK, CLDND1-AS1, CTDSP1, TERF2, SORCS3-AS1, TAF1, MIR1915, TOLLIP, NOP2, TMEM272, SDHB, ANKRD18B, DPY30, ENSG00000250622, NDUFV1, FBXO17,
CFAP68, FOSB, RICTOR, NDUFA2, TAB3, AHCYL1, LOC124903852, CSTF2, ENSG00000259347, MGRN1, WDR83OS, JRK, STEAP2-AS1, DISP2, CEP295NL, ZNF7, SMIM14, ZNF548, KCTD4, BRK1, AL627171.1, ENSG00000244573, EVL, MFHAS1, CKAP4,
H3C4, ZCCHC10, POLG2, ANXA2R-AS1, APEH, KLHL5, BRMS1L, AC009118.2, RBX1, NPHP3-AS1, TRAPPC2L, IL17REL, GLIDR, PLXNA2, MOB3C, ENSG00000258539, MRPS14, ZNF638, PFKFB2, NECTIN2, PDE4D-AS1, ARHGAP11B-DT, TRIM37, ENSG00000269921, CYFIP2,
LINC01535, ENSG00000277830, AC233702.9, NUP50, RHPN1-AS1, AC118553.1, SLC38A9, OSTF1, FAM13C, GNPDA1, CYP46A1, C3orf18, STAG3L4, CTSB, SNAP91, CENPN, MRPS31, ORC5, SRP14, EIF3B, KHDRBS2, LOC105377134, SEMA5B, COPS7B, ENSG00000266969,
ENSG00000238266, NUMBL, TRAF1, GANC, SLC35E2B, AFF4, ENSG00000196295, SELENOS, MIR153-1, ENSG00000230641, MORN1, ENSG00000272662, PCDH10-DT, LOC403312, ATAD2, MIR3913-1, RNU4-91P, SLC71A3P, ZNF487, ZNF558, AC074286.1, ESRRG, G3BP2, AC011815.1, MIR4696,
ABCF1, RELL2, RAB11A, PMEL, FAM86B3P, SLC35E3, Telomerase-vert, ENSG00000260735, EXO5, NDUFV3, ELMOD3, TCN2, TAGLN2, GART, KCTD21-AS1, CT62, INTS6L-AS1, SETD3, NGDN, POC1A, ZNF761, EIF3J, ZMYM1, ATP5MG, ENSG00000225302,
ENSG00000257359, MAP3K7, MAP4K1, MORC4, LARP4B, MARCHF4, RSAD2, ID1, RNASE4, SWAP70, AC008440.3, CCDC77, ABCC10, ENSG00000164053, ENSG00000258311, IFT54, TLN2, SNAPC3, PSTPIP1, LINC00305, KPTN, USP6NL-AS1, LDLRAD3, KIAA0586, LMO2,
RPS12, AGBL5-AS1, ADAMTS17, ETNK2, MIR4672, DNAJB2, ARMC6, CA2, AKAP3, CASKIN2, ENSG00000230690, RNY4P37, ENSG00000254333, GGA3, ARHGAP19, UBAP2, LYSMD1, MT-TL1, DSCAML1, PAK1, SPAG5, GOPC, RAB21, RADX, SOCS7,
TRIM32, ENSG00000280331, RHOG, HIGD1A, NISCH, ENSG00000269107, PPP6R1, HGH1, DEPDC7, ENSG00000257433, GCC2-AS1, TRIM33, TMEM255B, SPEF1, ZSWIM6, MRM2, ATP2B1, DAAM1, ANO4, RING1, RBMX, ENSG00000215440, CFAP99, ARGLU1, ENSG00000204685,
COA5, NCLN, HGS, CD99L2, ENSG00000277460, STMP1, AC009812.1, DTWD1, LOC124906551, MAML1, KLHL7, TCF7, FOSL2, CCDC102A, ASPHD2, PLOD3, ENSG00000256030, RAB3IP, SCFD1, ARMC2, CEP78, RNU6-433P, FBN1-DT, AL162391.1, NAA20,
THOP1, LYRM2, MAGED1, ENSG00000239523, ENSG00000139323, MEX3C, MARCHF2, LIG3, SGCE, ECE1, SDHAP2, ENSG00000283208, THAP6, FDPS, ENSG00000267417, DCTN6, TOP3B, CFAP91, NDRG2, LINC00886, MBD1, ZFP90, RORB, AVL9, NDUFA1,
GPR35, COASY, LOC102723324, COPZ2, ENSG00000262587, MIR1538, CRTC2, ZNF567, BCKDHB, EDA, ZNF705A, AL139288.1, KIAA0753, ENSG00000259474, ATP6AP2, PCDH7, NFU1, ARL5B, UBE2J2, TMEM79, TCF25, TAF1B, AL121761.1, DNAJA4-DT, ENSG00000251298,
IDH2, ZNF747-DT, FOXP4, FOXO3, KANSL1-AS1, PGAM1, PRPSAP2, VPS45, CASC2, OXSM, PXYLP1, ENSG00000223475, MCCC2, BCL6B, TBC1D10A, RND2, ABHD2, NINJ1, TSLIG2, AXIN1, DDR1, CNIH1, ARSA, SFXN5, ZNF544,
ADAT1, AAAS, STIM1-AS1, TMEFF1, ID2, TTC21A, ATXN7L1, LZTS2, ACHE, RNU5B-1, DDX50, DNAL1, UTP14A, PITPNM1, ENSG00000264187, USP11, GUSBP11, ZSWIM8, VPS51P1, GPR146, SBDS, G6PD, STAG3L3, CYP2E1, CLIC4,
SEPTIN7, MIR4515, SHROOM1, B3GAT3, SRSF11, ENSG00000279584, CETN2, GCC1, TTI2, SUSD1, PSMB9, KMT2D, UACA, FAM76A, SLC43A3, SNAP25-AS1, H2AC25, P4HA2, COX6C, INSR, MRFAP1L2, ACAP1, SNORD48, WDR5, MARF1,
ENSG00000279550, TBCA, MRPL4, MIEF1, ZNF782, TBCCD1, CDKN2A, TMED7, NAIF1, UBA52, ENSG00000259687, IRX5, TMEM161A, DUS3L, ADAMTSL2, CCNB2, STRN3, PARGP1, SCNN1G, STARD5, GIN1, TMOD3, NKILA, CBX2, BTBD3,
ARHGEF19, UIMC1, TFRC, SLCO3A1, CD82, MIR449C, NTPCR, PON2, NT5E, WARS2, ANKRD9, AC017083.1, SUGT1P4-STRA6LP-CCDC180, STK11IP, UXT-AS1, TMCC2, LINC03011, TAOK2, RHOBTB2, CRTAC1, IGSF11, Z94721.1, CR1L, MT2A, B3GALNT2,
ARAF, SNX4, LMLN, DTL, DPY19L1, AC114271.1, KLHL20, NDUFB6, ERAL1, SNTA1, CSTPP1, KCP, MIR4453HG, MAGOH, NEURL1B, PDSS2, SMYD1, CCDC50, ENSG00000259098, GPR3, GRPEL2, SNORD60, TIGAR, MAP3K12, PTPA,
PRRG1, PLEKHA8P1, PANK4, CAND1, SNORA49, SEC23A-AS1, TTYH2, HNRNPDL, ENSG00000228201, FAM187B, FBXL20, NAPA, MAP4K5, RACK1P3, EID2B, ENSG00000283196, FLYWCH2, DERL3, WHRN, AC114956.3, FCHSD2, CUEDC1, SZT2, ATP6V1F, PSMD14-DT,
LGI2, ENSG00000235214, AL161756.1, MCMDC2, RNU2-37P, ANKRD40, BLTP3B, UNC93B1, PLS3, OBSL1, RUFY4, TMEM263, CBR3-AS1, NAA30, PSMC6, SPART, RRBP1, MRPS18B, PSMD14, NRSN2-AS1, N4BP2L1, MVB12B, CENPE, ADARB1, POMT2,
NETO2, CHMP5, MTRES1, ENSG00000254427, EFEMP1, SOCS3, IGBP1, PHF24, HABP4, SART1, ZKSCAN2-DT, TM2D3, ENSG00000263627, FOXRED1, H2BC6, EFL1, SH3BGRL, LRIF1, ZFHX2, PAPOLA, AC084018.2, DNAJC11, LCA5, AC073508.3, LCP1,
GPS2P2, KIAA0232, ANKRD34A, RNASE11, CNBD2, OSGEPL1, CLN8-AS1, RSL24D1, CYB5B, ZNF606-AS1, ZDHHC22, ENSG00000251396, MSANTD2-AS1, RPL24, ERP44, POP1, SMIM45, SAPCD2, CDKN2B, MEX3B, ARHGAP22, QDPR, ZNF445, MAGIX, PLCD3,
ENSG00000230695, ENSG00000181222, SLC15A3, SOD2, EMC8, CCNK, ZBED11, CBX1, MTURN, RETREG3, LOC105377155, DCP1B, PPAT, CCSER2, ZW10, TST, ENSG00000269038, THUMPD3-AS1, COX6CP13, MAPK10, AKR1A1, SETDB1, TIMELESS, C5orf24, NDUFB2-AS1,
RAB3IP-DT, TACC1, PPP3CA-DT, NDUFB5, STRIP2, ASNSD1, SLC39A1, CACNG5, COL9A2, SPRED1, CENPK, RNASEH1-DT, RPL21, EFCAB11, EPHX1, TTC19, ENSG00000261067, BIRC6, TACC3, AMIGO1, TBKBP1, COPB2-DT, H6PD, ODAD1, TIPARP,
HSPG2, ZNF497, RGS9, NOB1, ENSG00000259349, CDC23, CA14, ENSG00000261029, ARHGEF12, SLC40A1, RFXAP, ENSG00000267422, PLCL2, ZNF662, ENSG00000271002, CSRNP3, PIGO-AS1, MIR1289-1, CDHR3, GLUD1, LOC105370103, RNF152, LRRC8D, SPECC1L, PARP6,
MRPL15, EEF2, ENSG00000277142, GOT1, FAU, ZNF322, CDC25C, ADAM15, COX17, HEATR6, LINC02985, ZNF490, TNFRSF11B, MTMR3, RPL34, CARHSP1-DT, MAP9, UBAC2-AS1, IGLVI-42, FHL1, WASHC2A, LOC730098, AP1B1, DENND6B, AMDHD2,
NKAPP1, TDG, SLC12A2-DT, GPRASP1, LONP2, SYVN1, ENO1, AC008608.2, ENSG00000242686, AC001226.1, ENSG00000274322, DNAJC8, EPRS1, NOP56, ZNF440, CCDC13, ATF2, PEBP1, MPPE1, AFF1, TMEM50A, POLR2L, SNN, PCNP, H2AC12,
ARHGAP19-SLIT1, VAPA, ENSG00000142539, EIF2AK3-DT, ATP6V1H, RWDD2B, CARD14, BRIX1, GSAP, AAGAB, AFG3L2, ENSG00000246982, TACR1, RNF168, ZSCAN16, FCF1, ENSG00000105889, ENSG00000224963, CNOT2, SESTD1, YIPF6, ZNF549, SLC35A3, SLX4IP, FKBP2,
HPDL, PDPK1, SNX27, GZF1, MRPL39, RPP40, LOC124905134, FAM216A, PPP2CA, GADD45G, MRPL17, MYH9, ENSG00000159712, IRF1, AC093911.1, IMMP2L, ENSG00000272677, AANAT, FIGN, NPHP1, ANKRD31, ENSG00000225975, BCKDK, ENSG00000249673, APEX2,
PRSS27, CHPT1, MACROH2A2, AC110285.6, HYOU1, ENSG00000260664, HECTD3, ERCC6L, SCARB2, ZNF239, HIKESHI, OTULIN, ZBTB39, VPS33B, STPG1, RASA2, ENSG00000257319, NAALADL2, ZNF584, PARAIL, AC242988.1, ECI2, RBBP4, FAM169A, PKIA,
ATP9B, ENSG00000268858, HSPA5-DT, PIP4K2C, RTKN, KBTBD2, CACNA2D4, NOMO3, NFRKB, CNOT9, MIR3621, PRR5, NCAPD2, UBE2F-SCLY, RUMY1, RNF14, TOMM22, AC010997.3, LIMS1, NPDC1, HUWE1, ARF3, UBAP1, STIM2-AS1, AP001160.3,
SLC68A1, RNF170, MAPK8, IQCN, FABP7, WDR31, ARHGEF18, ANKRD26, PSMD9, GLG1, TEKT2, SLC27A1, ENSG00000228265, NFX1, RPRM, ZFP37, DHODH, MTM1, PROX1, SYNGAP1, ENSG00000270177, MRPL12, KIAA1191, ENSG00000279925, LOXHD1,
RAB33B-AS1, SERGEF, UCK1, PHIP, MT-TN, TBC1D17, SLC2A13, TMEM144, SNAI3-AS1, RAD9B, LINC00639, WASHC2C, ENSG00000229715, AKAP1, ENSG00000261575, PCBP3, NAGPA, GALNT10, SNX1, RANBP3, ZNF789, CBL, XRN1, PGM3, FMO5,
EFR3B, MYDGF, EEPD1, PPM1K-DT, GPN2, EEIG1, AL109614.1, NT5DC2, AC010336.1, PLEKHM3, PPP1R12A, RPAIN, ZNF543, BCAS2, MAP2K5-DT, BRMS1, ENGASE, KLC1, ENSG00000257830, SLC48A1, MAPRE2, NKAIN4, RPS28, LCA5L, ENSG00000203441,
ENSG00000269388, AC092143.2, NAA38, COX14, ENSG00000280426, PINX1, SLC39A13, BBOF1, MED15, NPRL2, ENSG00000276141, ENSG00000231188, CENPV, MNT, HTRA1, YIPF3, ARL3, PANK1, LONP1, ERMARD, RAD23A, AC084809.1, RCHY1, SUCO, ZNF395,
PMEPA1, SUGT1P1, NCOA3, LOC105370532, TRAPPC13, RCL1, CHURC1-FNTB, CIPC, URI1, THEMIS2, ERN1, WDR83, C5orf22, APLP1, TRAPPC10, EDRF1-DT, ALG13, SYDE2, BTBD8, KCNA2, ASGR1, ABHD5, ENSG00000173366, ZNF318, ZNF84-DT,
SLC25A29, PLXNB3, ZNF174, ENSG00000267581, ENSG00000273654, THNSL2, PRRT2, ENSG00000236617, CASP3, ARHGEF3, TXNDC15, MTIF3, XRCC4, FO704657.1, PABIR3, SEMA6C, SNAPC4, GDF5, PDIA5, CORO7-PAM16, SPATA41, ZNF37BP, SLC31A1, SLC6A8, CUTALP,
DHX35, CENPA, ECE2, SPTBN1, STEAP2, TMEM94, ENSG00000259826, SF3A1, HSP90AA1, ARPC4, UBQLN4, THBS2, COX7C, RBM42, ORMDL2, PER1, PLD2, SRRD, CARMIL3, HILPDA, NUP62, ZBED8, CORO2B, CGGBP1, RPTOR,
CCDC150, SPR, GAS2L3, MTERF4, NFE2L2, DDX42, AC008808.1, ZNF582, SPSB4, ETV5, NCK1-DT, RN7SKP11, ZNF260, IQCB1, DIS3L, EEA1, AC128687.2, LOC100507053, ANKRD13B, POLG, ACSL6, AKR7A2, NEK1, TIMM8A, RABL2A,
MIS18A, TMEM208, TMEM147-AS1, GUSBP5, SNORD59A, AC003681.1, MAFB, ZKSCAN7, AAR2, ENSG00000246250, ZNF35, RNU1-103P, CEDORA, RPS7, PGLS, TIGD1, SYP, ENSG00000273106, PSMB10, FRMD5, MFSD12, ENSG00000233509, LTBP4, DMAC2, TMEM167B,
ADGRA3, RGN, AC104662.2, MAPKAPK3, RPL23, FGF12, COA7, MRPL43, IRGQ, ENSG00000259171, CFL1P1, TIMM17A, ENSG00000264070, VPS25, DNTTIP1, SCYL1, TP53BP1, MTMR9LP, VPS4A, PLA2G15, AP001432.1, TBX3, MATCAP1, SHC4, CIB2,
UBOX5, CIAO1, ENSG00000225422, ME1, FTSJ3, ENSG00000228432, SIDT2, CCDC88B, ANAPC2, METTL8, PLLP, ZNF511-PRAP1, GADD45B, C20orf96, RPL7A, PABIR1, RRM1, SEC22C, SNHG20, LOC101927687, SPTB, GNL2, OXLD1, CAT, ENSG00000185960,
PUS1, HLA-F-AS1, ENSG00000280187, PTMS, GRK4, CFAP53, PIM2, NPAT, KRTAP5-5, TSC22D3, LRR1, E2F5, ERLIN2, ENSG00000266441, AC016737.2, MSH6, MIR193A, ATG9A, AIF1L, ENSG00000225263, CRELD2, ENSG00000279093, SETD1A, TULP3, ST3GAL4,
HEY2-AS1, Z82214.1, HERC2, VCF2, NEK3, HSDL2, CADM1, DIPK1C, IKBIP, ERI2, S100A2, STT3A, LRATD1, ADAM12, HLTF, NACA, USP1, RPS24, LINC00467, EFHD2, DRC10, BCL2L2, NEK2, CALM3, TSN,
MAPDA, MRPL40, CDH13-AS2, TTLL7, PTPRS, CDK6-AS1, EPHA10, PHF6, KYAT1, MACIR, PTGES3L, CPEB1, DKC1, SETD4, ZNF410, SNORA50C, GPR162, SLC8B1, BAG5, LOC100419318, ERBB3, GRIFIN, LOC127814295, USP28, TMEM169,
CILK1, AL162595.2, PIAS3, ENSG00000230124, NRBP2, ATP8B1-AS1, POMT1, KRCC1, SPAST, CYP2J2, WIPF1, MEAF6, CHRNA4, ST8SIA1, AC132872.2, RRN3, S100PBP, MOGS, SAMD10, AC004854.2, PRKAB1, C8orf82, CUL5, ENSG00000261299, ENSG00000230201,
ENSG00000105793, BNIP1, DNAJA1, MUTYH, ZNHIT3, HDGF, SYNE3-AS1, ZNF208, PTPRE, CDC42EP3, AC015795.1, HTD2, AC026803.2, UPF3A, NR1H3, TWF2-DT, FAM171A2, MAD1L1, KCNC3, MYL6B, SLC39A6, NDRG1, ANKMY2, SNORA13, DDX11-AS1,
TUBD1, ICE2, ENSG00000103472, CSDE1, AKTIP, FBXW8, AC091271.1, AXL, JMJD7, RIPPLY2, MAGI1, AHCYL2, TTC8, RTP4, ZNF613, PMF1-BGLAP, KIF1C, ZNF518A, AC245884.8, SEZ6L, AC015712.4, AC023830.2, PRNP, GTF3C6, APBA3,
GAB2, RCBTB1, CPNE3, AC002456.1, EI24, ADPGK-AS1, ANKRD17, RHBDL3, LMBRD2, UBAP2L, ATP2A2, MIATNB, AC025766.1, LTBR, MED19, RPL9, GIHCG, RPPH1, INPP5F, KRABD4, ENSG00000237753, AC079336.1, RNF123, ADNP, HEATR1,
POFUT2, C12orf43, NUP107, MFN1, TRMT61B, TEX14, KRT18, FZD4, ENSG00000235084, RBM17, MIB2, CARNMT1, AL357314.1, MIER2, MBD3, LOC124905349, ENSG00000278200, RNA5SP146, PURB, FRMD4B, FITM2, ZFR, RNF130, NEXN, LDHA,
TSPAN17, ENSG00000269403, BCL7C, TDRD7, KIAA2013, YBEY, ENSG00000261884, ANKRD13C-DT, LINC00242, CNTNAP5-DT, SVIP, UBA6, RAD21, FAM217B, DHCR24, CLIC1, MIR1253, AC129492.2, ENSG00000182621, CA5BP1, ENSG00000267642, OPA1, ENSG00000260669, RPS10, DNTTIP2,
RPL27A, EFCAB13, CEP63, SOS2, ZNF250, RTEL1, DUT, ALDH6A1, ATP8B2, HMG20B, QTRT2, GCN1, TTC13, LINC01923, LINC01159, GPR173, ENSG00000279631, CELF4, SEMA4B, POLL, VCP, LINC00642, ARHGEF39, LRRC63, DPH6,
DPH7, PIGU, TIPIN, RNVU1-15, RABEPK, ZFP30, ENSG00000261487, HMCES, F8, OCIAD1, PFDN4, PALB2, SPMIP8, CCDC24, CENATAC, RNU2-17P, RNU6-103P, CAPNS1, ACLY, SLF1, UFD1-AS1, SUB1, KCNN3, RMI1, CNPPD1,
IPO13, ARFIP1, PSMB6, AC098850.2, ENSG00000259522, MAP2K2, DPM1, HYAL3, LOC100506235, SLC2A11, EDF1, MESD, ASCC3, AC067750.1, OXSR1, KIAA1191P2, MICAL3, LONRF1, ENSG00000111780, ENSG00000273155, PSMA1, RETREG1, ZNF446, TRABD2B, PPP4R2,
DRC4, AC242426.3, CCDC85C, TTC23L, ZDHHC4, GPX7, GAS1RR, CWC27, ENSG00000186369, UQCC5, FBXO2, PARP8, ATP11B, AP3S1, VKORC1L1, ENSG00000279114, NOP14, MYCBP2-AS1, ENSG00000232504, FAM221A, CAMSAP2, ADPGK, WDR5B, RPS19, HBS1L,
NUDCD1, SLC25A5-AS1, ENSG00000258653, AC133550.3, HBP1, TCF15, CLINT1, SRRT, SF3B2, UVRAG, CYB5D2, NUTM2A-AS1, C10orf90, SMC5, KLC2, MORN2, LACTB2, APBB3, GABARAPL2, LOC101930276, PELI1, ZCWPW1, HNRNPA2B1, SLC25A18, CKAP2L,
ENSG00000268870, TK1, HHAT, TM9SF2, ENSG00000258674, AC010542.4, FAM43A, GLCE, ENSG00000275198, AC055717.1, ENSG00000163156, EEF1AKMT3, LINC01144, BMP1, MED17, BPNT1, SHC2, UBE2I, ZNF146, ABCA15P, DHRS11, CHUK, ASPSCR1, BCLAF1, NME5,
ZNF775-AS1, CKLF-CMTM1, TMEM217, BAG3, ENSG00000267475, ADCY4, ZRANB3, PTPRG, SCAF8, PLXNB1, SNX12, TUSC2, COL9A3, HEXIM1, HAT1, GOLGA5, CNTD1, ATP6V1C1, ENSG00000225850, GAS7, NECAB3, SAMD13, PDGFC, NHLRC1, B3GALT4,
MIR4522, TMEM273, MAGT1, DCUN1D4, CATSPERZ, FAM151B-DT, AL160035.1, LOH12CR2, AL513211.1, ZBED4, PIERCE2, TFEB, PPEF1, TVP23B, EIF2B3, CCZ1P1, GORAB-AS1, RAD1, CACNB1, RHPN1, RPL36, HMGN1, MICAL1, NUP98, LINC01877,
CENPB, TMED2, ZNF300, SLC27A3, TREX1, FCSK, TRAPPC12, NAPRT, PLEKHO1, PFDN5, TTC28, ENSG00000267375, GJB1, ENSG00000248015, SLC25A16, PDPR2P, PAX5, RAP2A, LCNL1, CEP164, FUBP3, SLC38A3, ACTR8, MRPL58, ISL1,
MIR5695, RAB1A, MTHFS, CDIPTOSP, MRPL44, LOC124904795, ENSG00000262481, AGTPBP1, CCDC86, ENSG00000218586, HSPA5, ASTN1, BAG1, ENSG00000279536, FAM111A, ENSG00000273179, SSBP2, NXT1, DZANK1, FUZ, ENSG00000236269, CDIP1, ENSG00000236021, ENSG00000225880, SLC16A3,
AC135050.5, SYT8, ERAP1, TIAM1-AS1, ODR4, ENSG00000274775, CDCA2, TRAPPC8, RNF111, ZNF304, SORT1, AGAP1, SCP2, APH1A, SPAG16, TPRG1L, GTF3C1, ZSWIM3, AHSA2P, RMP24, ENSG00000253288, BICDL1, PORCN, SIAH1, FAM47E-STBD1,
ZWILCH, SNORA14B, ENSG00000196741, CRBN, LOC101928965, TMEM131, UCHL1-DT, PCCA, TMEM171, BTG2, AL353771.1, ERCC2, AC010735.2, LHX3, ENSG00000259115, ID2-AS1, LINC02321, LPP, ENSG00000100101, ZMYM4, LOC100996660, ANKS1B, CWC25, LINC01126, AP5S1,
QTGAL, ENSG00000237980, PLBD2, ENSG00000224086, CSGALNACT2, EMC9, ZNF684, ZNF280B, PPP2R2B, YDJC, SYNJ1, ENSG00000267188, APLP2, OARD1, PTOV1-AS1, MC5R, AGPAT5, CEP97, CISD2, NOXO1, SLC22A17, CDK9, RIMS1, ENSG00000253133, HERC6,
RAB13, DCP2, SUPV3L1, MIS18BP1, TCF19, AP3D1, AC004895.1, C10orf67, AL591895.1, AARSD1, DENR, TNFAIP8, PSD3, RCC1L, AC004839.2, HNRNPH2, LINC01816, TOB2, ATP23, AC010654.1, TMEM59, AC079414.3, ENSG00000234076, TGFBR1, CORO1B,
TNFSF12-TNFSF13, ELF1, ENSG00000258658, ENSG00000256164, GALK1, ENSG00000250264, ENSG00000141858, COA1, SMPD1, ABHD11, RPUSD3, GFPT2, ZNF696, MT-TS1, SRFBP1, GRK6, IL10RA, HPS6, STXBP6, ENSG00000278866, ENSG00000151067, YWHAB, PLPBP, ZNF575, TNFSF13,
DYNC1I1, GLDN, FAM3A, FGD6, SEPTIN11, AMER2, METTL9, FICD, KCNJ5, CHAC1, TCEAL4, SCRN3, ENSG00000274760, KTN1-AS1, AL731555.1, KCTD6, CDK7, ACTN3, ZNF223, SLC39A14, ZNF441, RPA1, NAP1L1, ENSG00000272869, NAA35,
DTHD1, BCAT2, CCP110, SMARCA4, NKAIN2, AC245014.3, CCDC144CP, AC012676.3, PRR18, ISOC1, SRCAP-AS1, COIL, ABCG1, DNAJC10, RBM18, MIR638, G3BP1, ARID1B, TMEM52, INSIG2, CDS1, ENSG00000282278, NKTR, INAFM1, ABHD17A,
SERBP1, DNMT3B, ENSG00000267852, DNAJC6, WDR11, CCDC107, SMARCD1, RAD51, ENSG00000265342, ARMC1, GPATCH2, MCUB, MNMIP1, GTF2IRD1, CAMKMT, CFLAR-AS1, FAM135B, ATF6B, SPATA2, SLX4, MAP3K7CL, ZNF92, NCAN, ANKRD16, ANGPTL6,
ZNF230-DT, ENSG00000203546, KPNA3, ENSG00000272410, AC020765.2, TRIM25, GLRB, ZPLD2P, ITGB5, ZNF611, KPNB1-DT, SLU7, NXF1, MX1, ARHGAP23, MHENCR, TMEM243, MLST8, NDUFAF7, PSME3, STK32C, DSN1, ANAPC15, PRKAB2, LOC729732,
BRAT1, RPL39L, NAT10, ABCA1, FEM1B, DNAJC5, ENSG00000148362, TMEM160, ACAA2, ENSG00000249141, ENSG00000238058, RNPEP, RN7SL774P, SNHG16, FNIP1, SEL1L2, MTCP1, LINC03015, DCAF15, LSM8, C19orf25, GNPTAB, PKIG, TMEM185B, SEMA6D,
CEPT1, MFAP4, LOC105274304, PSMD2, AC005288.1, ACER3, RAB39A, ATP6V1G2, RLIG1, DIPK1A, RRM2, NAAA, DXO, PRR4, ENSG00000256100, ADAM9, TENT5A, NCKAP1, HJURP, NOTUM, TMTC3, SEMA3B, PRKAB1-AS1, NKD1, SNORA16A,
HDHD2, ENSG00000244286, EMSY-DT, USO1, ATP5IF1, TMX4, ATP5F1A, PPP6C, RAPSN, EPN1, GMFG, NUDCD3, FAM107B, SOX6, MALT1-AS1, SVBP, DLAT, SLC35D2, KLHL12, AL139424.1, TMEM220-AS1, COPE, PPP1R2, HSPE1-MOB4, GABARAP,
RTN2, GGACT, GUCY1B1, MAD2L2, LINC00327, SLC52A2, MIR4710, FMC1, ABHD14B, RNA5SP155, CABYR, ARHGEF16, CNOT1, ENSG00000228393, PARK7, ENSG00000224647, RNU6-89P, FSD1L, ZNF559, UQCR11, TRIO, DDX11L10, AHI1, ECD, ENSG00000257139,
COPB1, ABCA4, LINC01973, PHF21B, ICA1L, ALKBH1, AL445685.1, PIN1-DT, LRRN1, MED30, APP, ORAI1, LCORL, HAUS7, MEIS2, CRKL, ATP1A2, CDR2, NANP, RPL37A, NCALD, ENSG00000277511, TTC12, DIS3, LRRC75A,
ENSG00000280734, MRFAP1L1, LINC00237, PSMC4, ABCA11P, ZBTB18, MAN1A1, AC100778.3, SH3D19, INTS15, RNA5SP158, MED24, ESYT1, GASK1B, ESRRA, MADD, LYPLAL1, ABTB1, C17orf113, FGD4, MZT2B, RPS10-NUDT3, PRDM4, ZNF470-DT, PCGF1,
ENSG00000260714, BCL2L11, ACER2, LRRC37B, ZNF510, NUP37, PLPPR1, C1orf159, ZNF449, ENSG00000247199, GDNF, TPD52L1, ACRBP, HNRNPAB, AC079352.1, Metazoa_SRP, PNMA1, ENTREP3, ZCCHC17, SGTB, UNC119, RHOJ, DUSP26, BCAN, SLC1A2,
USP6NL, PAXBP1, SEC61A2, TATDN3, SNORD42B, MAVS, OGG1, RXRB, NBR2, ANAPC16, BCL7A, ABHD4, NCOR2, DUSP11, PSPH, ZNF277, KMT2B, ENSG00000260927, RBM7, PPP2R2D, DIRC3, NSD2, AC008737.1, ZKSCAN8, ATP5MJ,
ALG8, TOP2B, MILIP, AC002310.2, IMP4, PRKAG2, ZNF28, CBY1, ZNF687-AS1, AC007787.1, AC073263.2, BNIP2, CHRDL2, MCMBP, TMEM25, SIPA1L3, NRAV, SOX12, ENSG00000237637, TRAPPC6A, RBM14-RBM4, RPS6KB1, NOL11, ATG14, AIFM1,
TICRR, EPC1-AS1, PTENP1, ATP13A3, ALDH1B1, GOT1-DT, MIR4795, ZNF75A, LINC02366, TM9SF4, KCND2, SRA1, TPPP, PSMD12, ENSG00000279799, ENSG00000260148, ARHGEF28, IMPA2, FZR1, HMGCR, GSTCD, GDI1, ENPP5, OGFOD1, CLOCK,
PLEKHF2, U2AF1L4, GNL3, EXOSC9, CCDC180, SH2B1, ZNF324, LRATD2, ENSG00000226819, ENSG00000229766, PEX19, STX16, NDUFAF2, INSRR, RHOB, XPR1, DIAPH3, TAF12, ZNF354A, ENSG00000226191, RBM3, CD320, LMTK2, BUB1, CTPS1,
WBP1, UFL1, DNAJC17, MICOS10, PTPN21, PHB2, DIP2A, AP3M2, CDYL-AS1, SPTLC2, SYN3, BFSP1, CDC26, ENSG00000272525, TUBB4A, RPL32P3, KRABD2, AGGF1, FAM174C, VPS13B, EEIG2, RNVU1-3, SNORA7A, ELP2, KCNMA1,
DNAAF8, AGMO, EOLA1-DT, ENSG00000282836, ATP2A1-AS1, RIC8A, USH1C, MON1B, BLTP3B-DT, SRRM2, MRPS9, ADGRF3, ACKR2, UBR1, ENSG00000141979, CHORDC1, CTNND2, ADCY6-DT, PIK3CB, RC3H1-DT, S100A13, TET2, PRDM2, TINF2, ITPRIP,
PEG10, RNA5SP40, SLC38A7, SFT2D2, ENSG00000183514, TIMM23B, MCM7, ARHGAP32, SIN3B, NEDD1, POLDIP2, THAP1, SON, RALGPS2, ARFGEF1, ATF5, TSTD3, ZAR1L, AC078846.1, C16orf95, TRAM1L1, ATG4B, DCK, IPMK, MIR320A,
MED20, USP2-AS1, PSENEN, DACT1, FECH, EEF1AKMT2, JADE1, RBM39, HECTD4, ENSG00000249846, ULK3, AC008764.7, MIB1, ABCB7, ALDH1L2, TMEM147, GMFB, CCDC12, CFAP20, ACSL6-AS1, ASIC2, ENSG00000272523, RIOX1, RIOK2, ARPP19,
SNRK, FAM117A, ZNF833P, LINC02762, SERTAD3, ULBP1, RHBDL2, INTS4, MEPCE, RPL34-DT, ATP2A1, CDH2, ENSG00000260282, MYCBPAP, AF129075.2, LIG4, ANKIB1, MRFAP1, PJA2, LINC02072, SRRM3, MRPL11, ZBTB20, MRPL13, PLPP6,
ZNF101, SLC2A1-DT, ZNF329, AIMP1, SLC25A33, BEND5, DHX29, ENSG00000264148, PIP5KL1, PIGK, LINC01567, SH3BP4, MED1, BMERB1, THAP12, LOC101929566, PRKD3-DT, RASD1, SNHG25, PNPLA6, COL11A2, SOCS5, KIAA0319L, ZNF791, POLR3G,
RNF2, ZC3H15, ENSG00000197182, BMPR2, ANKRD36B, AL589843.1, CD81, GPR19, ANKRD13A, ENSG00000270332, ELK4, FAM178B, TDP2, FAM53A, SSNA1, ACOT9, KDSR-DT, ENSG00000273249, CCDC71L, WDR45B, CFAP70, ENSG00000262633, EXOSC7, MTTP, COX15,
AFAP1L2, CA13, CRACDL, ZCCHC24, LINC01852, CLPB, CFAP161, CSRP1-AS1, AC093249.2, GEMIN7, AL133304.3, BOLA1, SHISA6, ERV3-1, DCTN6-DT, UBE2E2-DT, ZNF320, EFCAB6, NOL10, DTYMK, WDR27, DDX51, ERGIC2, PGK1, SLC19A2,
LRWD1, PLEKHB2, HCG18, WDPCP, CHID1, RPA3, MRPL19, LINC03009, ABI1, LOC105371083, DGAT2-DT, WIPI1, ASPH, RPS13, PCSK5, RAB3A, UQCRC1, NABP2, H2AC21, RDH11, GNL1, AL139035.1, IRS2, IFNGR1, NOL6,
POLR3K, PDRG1, SELENON, SCRN1, DARS1, SH3TC2, AC132872.1, FRAT2, CDC20-DT, AC005614.1, NDUFB8, AC115618.1, HEXA-AS1, AC008875.1, FOCAD-AS1, TEN1, VAPB, LYRM4, ZNF843, TMED8, PRPF38B, NUB1, AL161785.3, LOC115308161, PPFIBP2,
RFC5, GSTK1, HINFP, LIMS2, POGLUT1, CDV3, ORAI2, SAMD8, AP4S1, RPS15, TMIGD3, CDC37L1-DT, WWC1, SLC16A10, UTP4, ENSG00000261868, HELQ, TAAR6, SLC36A4, TNIP2, NTRK2, OCRL, ENSG00000140650, IK, LSM5,
FXR2, SLC9B1, MAN2A2, UROS, PIP4K2A, ENSG00000251015, XTBD1, INIP, MCRIP1, UGDH-AS1, ENSG00000253395, YJU2B, PHF19, AL031665.2, SPIN3, ENSG00000268889, IRF2BP1, IPO8, KDM4B, ENSG00000260549, MAP3K14, ZNF274, GNB1-DT, TMEM184B, ACBD5

Factor: OLIG2 (oligodendrocyte transcription factor 2)
